# Myoglobinuria recurrent

Organism: Homo sapiens
Source: Enrichr library Rare Diseases AutoRIF Gene Lists
Set type: genes associated with a disease
Resource: https://amp.pharm.mssm.edu/geneshot/

Genes (47):
- CAD (carbamoyl-phosphate synthetase 2, aspartate transcarbamylase, and dihydroorotase)
- PYGM (glycogen phosphorylase, muscle associated)
- EPM2A (EPM2A glucan phosphatase, laforin)
- APTX (aprataxin)
- TANGO2 (transport and golgi organization 2 homolog)
- PDSS1 (decaprenyl diphosphate synthase subunit 1)
- ISCU (iron-sulfur cluster assembly enzyme)
- LPIN1 (lipin 1)
- RYR1 (ryanodine receptor 1)
- POLG (DNA polymerase gamma, catalytic subunit)
- MT-ND1 (mitochondrially encoded NADH dehydrogenase 1)
- HADHB (hydroxyacyl-CoA dehydrogenase trifunctional multienzyme complex subunit beta)
- REN (renin)
- PBK (PDZ binding kinase)
- DAG1 (dystroglycan 1)
- AMPD1 (adenosine monophosphate deaminase 1)
- MADD (MAP kinase activating death domain)
- ACE (angiotensin I converting enzyme)
- NUCLEOLIN (nucleolin multifunctional protein)
- RHO (rhodopsin)
- ALDOA (aldolase, fructose-bisphosphate A)
- BRAF (B-Raf proto-oncogene, serine/threonine kinase)
- LCT (lactase)
- CPT2 (carnitine palmitoyltransferase 2)
- PPL (periplakin)
- ETFDH (electron transfer flavoprotein dehydrogenase)
- C6 (complement C6)
- PDSS2 (decaprenyl diphosphate synthase subunit 2)
- COQ2 (coenzyme Q2, polyprenyltransferase)
- HP (haptoglobin)
- MT-CO2 (mitochondrially encoded cytochrome c oxidase II)
- AUH (AU RNA binding methylglutaconyl-CoA hydratase)
- HADHA (hydroxyacyl-CoA dehydrogenase trifunctional multienzyme complex subunit alpha)
- PGK1 (phosphoglycerate kinase 1)
- TK2 (thymidine kinase 2)
- SLC22A5 (solute carrier family 22 member 5)
- C2 (complement C2)
- DMD (dystrophin)
- VHL (von Hippel-Lindau tumor suppressor)
- MPV17 (mitochondrial inner membrane protein MPV17)
- RYR3 (ryanodine receptor 3)
- FDX2 (ferredoxin 2)
- CRP (C-reactive protein)
- RYR2 (ryanodine receptor 2)
- COQ8A (coenzyme Q8A)
- ACADVL (acyl-CoA dehydrogenase very long chain)
- FKRP (fukutin related protein)
